Organism: Dictyostelium discoideum
Source: Gene Ontology annotations
Aspect: cellular component
Evidence codes: IBA biological aspect of ancestor; IDA direct assay

Genes annotated directly (2):
- DDB_G0272999 (polycystin-2-like protein): colocalizes with, IDA PMID:24520414
- spiA (spore coat protein): is active in, IBA

GO term: recycling endosome membrane
The lipid bilayer surrounding a recycling endosome.
Identifier: GO:0055038
Parent terms: is a endosome membrane; part of recycling endosome
